Organism: Caenorhabditis elegans
Source: WormEnrichr library GO Molecular Function GeneRIF Predicted zscore
Set type: genes predicted for the term from their co-expression with genes already linked to it

Genes (200):
adr-1, afd-1, ain-2, alg-2, ani-1, arf-1, arrd-4, asd-1, ash-2, attf-2, bath-9, baz-2, bet-2, C01G6.3, C05D9.7, C06A6.2, C06E1.1, C07D10.5, C09E7.4, C16H3.3, C35E7.5, C39B5.2, C52B9.8, C56E6.2, cam-1,
capg-1, cbp-1, ccr-4, cdc-14, cdc-25.2, cdl-1, cdt-1, cec-5, cec-8, ced-11, ced-4, ceh-20, ceh-38, ceh-58, ceh-86, cfz-2, chd-3, chd-7, chdp-1, cht-1, citk-1, cls-3, cnt-2, coh-1, csk-1,
cyk-4, ddr-2, die-1, dpff-1, dpy-21, dpy-22, dpy-27, E02D9.1, ebax-1, EEED8.15, efn-4, egl-27, elof-1, elt-1, emb-5, epc-1, epg-7, exc-4, eya-1, F09C8.2, F12F6.1, F13C5.2, F14B4.1, F20C5.6, F31A3.5,
F33E2.5, F44F1.6, F46H5.4, F48F7.6, F52D10.2, F52G3.1, F53B3.5, F53H1.4, F54D5.5, F59C12.3, fbxc-40, fbxc-51, flcn-1, fox-1, gei-4, gei-6, gid-1, ham-3, hcp-6, hel-1, hil-3, his-24, his-72, hlh-2, hmg-1.1,
hmg-1.2, hmg-11, hmp-1, hmr-1, hrpa-1, hrpr-1, htz-1, igcm-3, inx-2, inx-3, jhdm-1, jmjd-2, kal-1, kle-2, ldb-1, let-418, let-502, let-526, lgl-1, lido-9, lin-15B, lin-66, lron-11, lsy-12, lsy-2,
lsy-22, mab-20, mbk-2, mcm-7, mec-8, mel-11, mig-14, mix-1, mnp-1, nono-1, nova-1, nrd-1, panl-3, pbrm-1, pig-1, pix-1, pkn-1, pola-1, pqn-21, R02D5.1, R09F10.3, rbr-2, rsp-2, rsp-6, sam-4,
sax-3, sdc-1, sdn-1, set-16, set-19, sex-1, sftb-1, skr-21, sms-2, sop-2, sor-1, spat-3, spdl-1, src-1, sto-1, sup-26, sur-2, swan-1, swan-2, swsn-1, swsn-4, swsn-6, swsn-7, syd-2, sys-1,
T05H10.4, T05H4.11, T09B4.5, T23C6.4, T23F11.4, T24B8.3, T26C12.3, tam-1, top-1, top-2, tres-1, ubc-3, unc-37, unc-84, W05H9.2, wnk-1, wrm-1, xnp-1, xpo-1, Y42H9AR.4, Y49A10A.2, zen-4, ZK1053.4, ZK484.3, ztf-18

Gene set: pre-mRNA binding (GO:0036002)
